adult uniglomerular antennal lobe projection neuron lPN
Drosophila melanogaster, FlyBase phenotype annotations (phenotypic class, or the anatomical structure affected)

An adult uniglomerular antennal lobe projection neuron that belongs to the dorsal (Notch OFF) hemilineage of neuroblast ALl1 (Lin et al., 2012; Lin et al., 2013; Bates et al., 2020). Most of these neurons have axons that fasciculate with the medial antennal lobe tract (mALT) and innervate the mushroom body calyx (via a collateral) and the lateral horn.

Identifier: FBbt:00047312
Synonyms: adult uniglomerular lAL PN; adult uniglomerular lateral antennal lobe projection neuron; adult uniglomerular lPN
Parent terms: is a adult antennal lobe projection neuron lPN; is a adult uniglomerular antennal lobe projection neuron
Child terms with annotated genes: adult antennal lobe projection neuron VA4 lPN (1); adult antennal lobe projection neuron VC2 lPN (2); adult antennal lobe projection neuron VC1 lPN (2); adult antennal lobe projection neuron DA1 lPN (1); adult antennal lobe projection neuron VA7m lPN (1); adult antennal lobe projection neuron VA5 lPN (2); adult antennal lobe projection neuron DM5 lPN (3); adult antennal lobe projection neuron DM2 lPN (3); adult antennal lobe projection neuron DM1 lPN (4)

Genes whose perturbation gives this phenotype (3):
- N (Notch): N<55e11> (somatic clone, increased number) PMID:23185131; N<1> (somatic clone, increased number) PMID:23185131
- Su(H) (Suppressor of Hairless): Su(H)<del47> (somatic clone, increased number) PMID:23185131
- spdo (sanpodo): spdo<27> (somatic clone, increased number) PMID:23185131

Further genes annotated to more specific terms (6):
- caps (capricious)
- chinmo (Chronologically inappropriate morphogenesis)
- ct (cut)
- sqz (squeeze)
- Toll-6 (Toll-6)
- tup (tailup)
